Organism: Saccharomyces cerevisiae S288C
Source: Saccharomyces Genome Database phenotype annotations

Genes whose perturbation gives this phenotype (7):
- ARG82 (inositol polyphosphate multikinase): null, classical genetics PMID:10720331; null, classical genetics PMID:10683435
- INP51 (phosphoinositide 5-phosphatase INP51): null, classical genetics PMID:9560389
- KCS1 (inositol polyphosphate kinase KCS1): overexpression, homozygous diploid, low nitrogen (SLAD), elevated levels of InsP3 relative to wt under conditions of low nitrogen availability PMID:29939992
- KSS1 (mitogen-activated serine/threonine-protein kinase KSS1): null, homozygous diploid, low nitrogen (SLAD), elevated levels of InsP3 relative to wt under conditions of low nitrogen availability PMID:29939992
- PLC1 (phosphatidylinositol phospholipase C): overexpression, classical genetics, glucose stimulation of nutrient-starved cells, slight increase relative to wild type PMID:14618376
- SNF1 (AMP-activated serine/threonine-protein kinase catalytic subunit SNF1): null, homozygous diploid, low nitrogen (SLAD), elevated levels of InsP3 relative to wt under conditions of low nitrogen availability PMID:29939992
- VIP1 (inositol polyphosphate kinase VIP1): null, homozygous diploid, low nitrogen (SLAD), large increase in the levels of InsP3 relative to wt under conditions of low nitrogen availability PMID:29939992

Phenotype: chemical compound accumulation: increased (1D-myo-inositol 1,4,5-trisphosphate)
Parent terms: is a chemical compound accumulation: increased
